Organism: Nakaseomyces glabratus CBS 138
Source: Gene Ontology annotations
Aspect: biological process
Evidence codes: IEA electronic annotation

Genes annotated directly (1):
- CAGL0F05269g: acts upstream of or within, IEA

Further genes annotated to more specific terms (5):
CAGL0M09361g, CAGL0E05940g, ROM2, CAGL0I07249g, RHO1

GO term: regulation of beta-glucan biosynthetic process
Any process that modulates the frequency, rate or extent of the chemical reactions and pathways relusting in the formation of beta-glucans.
Identifier: GO:0032951
Synonyms: regulation of beta-glucan anabolism; regulation of beta-glucan biosynthesis; regulation of beta-glucan formation; regulation of beta-glucan synthesis
Parent terms: is a regulation of glucan biosynthetic process; is a regulation of beta-glucan metabolic process
Regulates: regulates beta-glucan biosynthetic process
Child terms with annotated genes: regulation of (1->3)-beta-D-glucan biosynthetic process (5); regulation of fungal-type cell wall beta-glucan biosynthetic process (1)
